Relations of Homo sapiens KIAA0040 in curated interaction databases, through Pathway Commons

KIAA0040 interacts with HTT (IntAct) [PMID 32814053]; KRAS (BioGRID) [PMID 34079125]; KRTAP10-3 (BioGRID) [PMID 25416956]; KRTAP10-6 (IntAct/BioGRID) [PMID 32296183]; KRTAP10-9 (IntAct/BioGRID) [PMID 32296183]; MDFI (IntAct/BioGRID) [PMID 25416956, 32296183]; WFS1 (IntAct) [PMID 32814053].